Decreased Dopamine Level MP:0005643
Mus musculus, Enrichr library MGI Mammalian Phenotype Level 4 2024

Set type: genes associated with a phenotype
Resource: http://www.informatics.jax.org/

Genes (35):
Celf6 Ddc Drd3 Esr2 Foxp2 Gch1 Gjb6 Gpr37 Hipk2 Hprt1 Il6 Kcnj6 Khdrbs2 Mdk Nenf Nr4a2 Per1 Pink1 Pitx3 Plat Prl Ptger1 Pts Slc18a2 Slc6a3
Snca Sorcs2 Spr Sstr2 Tgfb2 Th Tnc Tor1a Ucp2 Vps35
